# long QT syndrome

Organism: Homo sapiens
Source: Rat Genome Database disease ontology annotations
Evidence codes: EXP inferred from experiment; IAGP association of genotype and phenotype; ISO sequence orthology

An autosomal genetic disease that is characterized by delayed repolarization of the heart following a heartbeat increases the risk of episodes of torsade de pointes (TDP, a form of irregular heartbeat that originates from the ventricles).

Genes annotated directly (90):
- ABCC8 (ATP binding cassette subfamily C member 8): IAGP from ClinVar PMID:10204114
- ACKR3 (atypical chemokine receptor 3): IAGP from ClinVar PMID:25741868
- AKAP9 (A-kinase anchoring protein 9): IAGP from ClinVar; IAGP from ClinVar PMID:16199547; IAGP from ClinVar PMID:17576681; 14 more
- ANK2 (ankyrin 2): IAGP from ClinVar; IAGP from ClinVar PMID:12571597; IAGP from ClinVar PMID:15178757; 28 more | susceptibility, IAGP PMID:12571597
- ARL13B (ARF like GTPase 13B): IAGP from ClinVar PMID:28492532
- ASB10 (ankyrin repeat and SOCS box containing 10): IAGP from ClinVar PMID:16470702
- ASXL2 (ASXL transcriptional regulator 2): IAGP from ClinVar PMID:27693232
- BAG3 (BAG cochaperone 3): IAGP from ClinVar; IAGP from ClinVar PMID:28492532
- BRAF (B-Raf proto-oncogene, serine/threonine kinase): IAGP from ClinVar PMID:25741868
- CACNA1C (calcium voltage-gated channel subunit alpha1 C): IAGP from ClinVar; IAGP from ClinVar PMID:15863612; IAGP from ClinVar PMID:16199547; 23 more
- CACNA1C-AS1 (CACNA1C antisense RNA 1): IAGP from ClinVar PMID:25741868; IAGP from ClinVar PMID:28492532
- CACNA1S (calcium voltage-gated channel subunit alpha1 S): IAGP from ClinVar; IAGP from ClinVar PMID:25741868
- CACNA2D1 (calcium voltage-gated channel auxiliary subunit alpha2delta 1): IAGP from ClinVar PMID:28492532
- CACNB2 (calcium voltage-gated channel auxiliary subunit beta 2): IAGP from ClinVar PMID:20817017
- CALM1 (calmodulin 1): IAGP from ClinVar PMID:25741868
- CALM3 (calmodulin 3): IAGP from ClinVar PMID:17576681
- CASQ2 (calsequestrin 2): IAGP from ClinVar PMID:24033266
- CAV3 (caveolin 3): IAGP from ClinVar; IAGP from ClinVar PMID:12666119; IAGP from ClinVar PMID:15564037; 7 more
- CSRP3 (cysteine and glycine rich protein 3): IAGP from ClinVar PMID:24033266
- CTNNA3 (catenin alpha 3): IAGP from ClinVar; IAGP from ClinVar PMID:28416588
- CYP1A1 (cytochrome P450 family 1 subfamily A member 1): EXP from CTD PMID:26988683
- DMD (dystrophin): IAGP from ClinVar PMID:18583217
- DSC2 (desmocollin 2): IAGP from ClinVar; IAGP from ClinVar PMID:23861362
- DSG2 (desmoglein 2): IAGP from ClinVar PMID:25741868
- DSP (desmoplakin): IAGP from ClinVar PMID:16774985; IAGP from ClinVar PMID:20524011; IAGP from ClinVar PMID:21606396; 1 more
- GNAI2 (G protein subunit alpha i2): IAGP from ClinVar PMID:25741868
- GPD1L (glycerol-3-phosphate dehydrogenase 1 like): IAGP from ClinVar PMID:11839626
- HCN4 (hyperpolarization activated cyclic nucleotide gated potassium channel 4): IAGP from ClinVar PMID:28492532
- JUP (junction plakoglobin): IAGP from ClinVar; IAGP from ClinVar PMID:25741868
- KAT6A (lysine acetyltransferase 6A): IAGP from ClinVar PMID:17374998
- KCNE1 (potassium voltage-gated channel subfamily E regulatory subunit 1): EXP from CTD PMID:14510655; IAGP from ClinVar; IAGP from ClinVar PMID:10400998; 27 more | susceptibility, IAGP PMID:19695459
- KCNE2 (potassium voltage-gated channel subfamily E regulatory subunit 2): EXP from CTD PMID:10219239; IAGP from ClinVar; IAGP from ClinVar PMID:10219239; 2 more
- KCNE3 (potassium voltage-gated channel subfamily E regulatory subunit 3): IAGP from ClinVar PMID:25741868; IAGP from ClinVar PMID:28492532
- KCNH2 (potassium voltage-gated channel subfamily H member 2): EXP from CTD PMID:11741928; IAGP from ClinVar; IAGP from ClinVar PMID:10086971; 129 more
- KCNJ2 (potassium inwardly rectifying channel subfamily J member 2): IAGP from ClinVar PMID:11371347; IAGP from ClinVar PMID:12045162; IAGP from ClinVar PMID:12086641; 20 more
- KCNJ5 (potassium inwardly rectifying channel subfamily J member 5): IAGP from ClinVar; IAGP from ClinVar PMID:11278615; IAGP from ClinVar PMID:17576681; 9 more
- KCNQ1 (potassium voltage-gated channel subfamily Q member 1): EXP from CTD PMID:10868744; IAGP from ClinVar; IAGP from ClinVar PMID:1000359; 128 more | severity, IAGP PMID:22199116
- KCNQ1-AS1 (KCNQ1 antisense RNA 1): IAGP from ClinVar PMID:17576681; IAGP from ClinVar PMID:19632626; IAGP from ClinVar PMID:24033266; 3 more
- KCNQ1OT1 (KCNQ1 opposite strand/antisense transcript 1): IAGP from ClinVar PMID:25741868; IAGP from ClinVar PMID:28492532
- KIF11 (kinesin family member 11): IAGP from ClinVar PMID:28492532
- LAMA4 (laminin subunit alpha 4): IAGP from ClinVar PMID:25741868
- LDB3 (LIM domain binding 3): IAGP from ClinVar; IAGP from ClinVar PMID:25741868; IAGP from ClinVar PMID:28492532
- LMNA (lamin A/C): IAGP from ClinVar PMID:12768443; IAGP from ClinVar PMID:12920062
- LOC105372791 (uncharacterized LOC105372791): IAGP from ClinVar; IAGP from ClinVar PMID:19716085; IAGP from ClinVar PMID:25741868; 1 more
- LOC110121269: IAGP from ClinVar PMID:10973849; IAGP from ClinVar PMID:12193783; IAGP from ClinVar PMID:19716085; 3 more
- LOC126807136: IAGP from ClinVar PMID:25741868; IAGP from ClinVar PMID:28492532
- LOC126807137: IAGP from ClinVar PMID:25741868; IAGP from ClinVar PMID:28492532
- LOC129998789: IAGP from ClinVar PMID:28492532
- LOC130065679: IAGP from ClinVar PMID:28492532
- LOC130065680: IAGP from ClinVar PMID:28492532
- MYBPC3 (myosin binding protein C3): IAGP from ClinVar; IAGP from ClinVar PMID:16715312; IAGP from ClinVar PMID:18533079; 3 more
- MYH6 (myosin heavy chain 6): IAGP from ClinVar; IAGP from ClinVar PMID:23861362; IAGP from ClinVar PMID:25741868
- MYH7 (myosin heavy chain 7): IAGP from ClinVar; IAGP from ClinVar PMID:12707239; IAGP from ClinVar PMID:25741868
- MYPN (myopalladin): IAGP from ClinVar PMID:25741868
- NAA10 (N-alpha-acetyltransferase 10, NatA catalytic subunit): IAGP from ClinVar PMID:24431331
- NEXN (nexilin F-actin binding protein): IAGP from ClinVar PMID:24033266
- NKX2-5 (NK2 homeobox 5): IAGP from ClinVar PMID:19948535
- NLRP13 (NLR family pyrin domain containing 13): IAGP from ClinVar; IAGP from ClinVar PMID:26132555
- OXTR (oxytocin receptor): IAGP from ClinVar PMID:14672715; IAGP from ClinVar PMID:25741868; IAGP from ClinVar PMID:28492532
- PFKFB1 (6-phosphofructo-2-kinase/fructose-2,6-biphosphatase 1): IAGP from ClinVar PMID:25741868
- PKP2 (plakophilin 2): IAGP from ClinVar PMID:16567567; IAGP from ClinVar PMID:20400443; IAGP from ClinVar PMID:20857253
- POMC (proopiomelanocortin): EXP from CTD PMID:19931775
- PRKAG2 (protein kinase AMP-activated non-catalytic subunit gamma 2): IAGP from ClinVar PMID:24033266
- PTEN (phosphatase and tensin homolog): EXP from CTD PMID:21097842
- PTPN11 (protein tyrosine phosphatase non-receptor type 11): IAGP from ClinVar PMID:14644997
- RBM20 (RNA binding motif protein 20): IAGP from ClinVar; IAGP from ClinVar PMID:25741868
- RIT1 (Ras like without CAAX 1): IAGP from ClinVar PMID:25049390
- RNF207 (ring finger protein 207): IAGP from ClinVar PMID:25741868
- RYR1 (ryanodine receptor 1): IAGP from ClinVar PMID:25741868; IAGP from ClinVar PMID:28492532
- RYR2 (ryanodine receptor 2): IAGP from ClinVar; IAGP from ClinVar PMID:11159936; IAGP from ClinVar PMID:16272262; 5 more
- SCN10A (sodium voltage-gated channel alpha subunit 10): IAGP from ClinVar; IAGP from ClinVar PMID:25741868
- SCN1B (sodium voltage-gated channel beta subunit 1): IAGP from ClinVar PMID:21994374; IAGP from ClinVar PMID:25741868
- SCN3B (sodium voltage-gated channel beta subunit 3): IAGP from ClinVar PMID:25741868
- SCN4A (sodium voltage-gated channel alpha subunit 4): IAGP from ClinVar; IAGP from ClinVar PMID:28492532
- SCN5A (sodium voltage-gated channel alpha subunit 5): EXP from CTD PMID:10627139; IAGP from ClinVar; IAGP from ClinVar PMID:10200053; 63 more
- SH3BP2 (SH3 domain binding protein 2): IAGP from ClinVar PMID:28492532
- SIRT6 (sirtuin 6): IAGP from ClinVar; IAGP from ClinVar PMID:26132555
- SLC2A2 (solute carrier family 2 member 2): IAGP from ClinVar PMID:11810292
- SLMAP (sarcolemma associated protein): IAGP from ClinVar; IAGP from ClinVar PMID:28492532
- SNTA1 (syntrophin alpha 1): IAGP from ClinVar PMID:16199547; IAGP from ClinVar PMID:17576681; IAGP from ClinVar PMID:18591664; 14 more
- SYNE2 (spectrin repeat containing nuclear envelope protein 2): IAGP from ClinVar PMID:28492532
- TGFB3 (transforming growth factor beta 3): IAGP from ClinVar; IAGP from ClinVar PMID:28492532
- TMEM176A (transmembrane protein 176A): IAGP from ClinVar PMID:10973849
- TMEM43 (transmembrane protein 43): IAGP from ClinVar PMID:25343256
- TMPO (thymopoietin): IAGP from ClinVar; IAGP from ClinVar PMID:24033266; IAGP from ClinVar PMID:28492532
- TNNI3 (troponin I3, cardiac type): IAGP from ClinVar PMID:22464770
- TRPM4 (transient receptor potential cation channel subfamily M member 4): IAGP from ClinVar; IAGP from ClinVar PMID:21887725; IAGP from ClinVar PMID:25741868; 1 more
- TTN (titin): IAGP from ClinVar PMID:23861362; IAGP from ClinVar PMID:25741868
- TTR (transthyretin): IAGP from ClinVar PMID:10211412; IAGP from ClinVar PMID:10506096
- VCL (vinculin): IAGP from ClinVar PMID:25741868; IAGP from ClinVar PMID:28492532

Genes annotated directly: IAGP from ClinVar (92):
ABCC9, ABCF1, AKAP8, ANKRD31, ARHGAP22, ARVCF, BAIAP3, BCL9, CACNA1D, CACNA1I, CALM2, CCN3, CCND1, CD276, CELSR1, CIT, CTRL, DIP2A, DNA2, DPP6, ELMOD2, ERAP1, FGF2, GPATCH2, GUF1,
HK3, HKDC1, HNRNPM, INTS8, ITPR3, KCNA10, KIF21B, LRBA, LRRC8E, MBLAC1, MDN1, MIDN, MKI67, MUC16, MYBPHL, MYLK4, NET1, NLRX1, NOS1AP, NR5A2, NRIP1, PI4KA, PIK3CG, PKD1L2, PLCB4,
POLRMT, PROKR1, PRSS12, PRSS57, PTPN13, RALGAPA1, REM1, RIMS1, SDC1, SHANK3, SIDT1, SLC2A5, SLC35A2, SLC6A17, SNAPC4, SNAPC5, SND1, STK32B, SYK, TCTN3, TDRD6, TGFBRAP1, TLNRD1, TOP2A, TRHDE,
TRIO, TRMU, UBR4, UBR5, UBR7, UFM1, UPP1, USP19, VEPH1, VPS13B, VSX1, WDR25, WDR26, WWC2, YME1L1, ZNF174, ZNF862

Further genes annotated to more specific terms (6):
- SNRPE (small nuclear ribonucleoprotein polypeptide E)
- ALG10B (ALG10 alpha-1,2-glucosyltransferase B)
- ALG10 (ALG10 alpha-1,2-glucosyltransferase)
- SCN4B (sodium voltage-gated channel beta subunit 4)
- LRP12 (LDL receptor related protein 12)
- KCNC2 (potassium voltage-gated channel subfamily C member 2)

Identifier: DOID:2843
Synonyms: long Q-T syndrome; LQT; PROLONGED QT INTERVAL
Parent terms: is a intrinsic cardiomyopathy; is a congenital heart disease; is a syndrome; is a Cardiac Arrhythmias
Child terms with annotated genes: Andersen-Tawil syndrome (1); Timothy syndrome (1); long QT syndrome 16 (1); long QT syndrome 1 (18); long QT syndrome 2 (6); long QT syndrome 3 (1); long QT syndrome 5 (1); long QT syndrome 6 (1); long QT syndrome 8 (1); long QT syndrome 9 (1); long QT syndrome 10 (1); long QT syndrome 11 (1); long QT syndrome 12 (2); long QT syndrome 13 (1); long QT syndrome 14 (1); long QT syndrome 15 (1); long QT syndrome 4 (1); Jervell-Lange Nielsen syndrome (3); Long QT Syndrome 1/2 (2); Long QT Syndrome 2/3 (1); Long QT Syndrome 3/6 (1); Romano-Ward Syndrome (15)
